Organism: Homo sapiens
Source: Harmonizome dataset Klijn et al., Nat. Biotechnol., 2015 Cell Line Gene Expression Profiles
Set type: cell line
Association: gene-cell line associations by differential expression of gene across cell lines
Measurement: gene expression by RNA-seq

High expression (1010):
CAGE1, VSIG10L, AMDHD1, MAPRE3, RAB10, UMAD1, SELENOI, LRP4-AS1, ADGRF3, STRN4, COX19, USP42, LRP4, BICRA, LOC90784, ZNF132, DNAAF10, SNX27, SF3B4, NRG4, SCAF1, ZSCAN31, RPRD2, ADAR, ZNF264,
SNX16, ZNF638, ZNF638-IT1, ZNF12, CYP1A1, ABCC5, SLTM, CPS1, DIP2B, PRR12, PMS2, LMTK2, MGAT5B, MON2, SLC35F5, PPP4R3B, ZNF304, OBSL1, ZNF134, CDH23, LOC100653137, LARP4, KMT2D, SIK2, ADCY3, ZNF551,
RACGAP1, KANSL2, ACTR3, GSEC, CLIP4, EIF2AK1, FDX1, LOC100506870, MRPL9, OAZ3, ZNF746, PRKAB2, CRTC2, GEN1, B4GALNT1, KCNMB4, EIF3B, DNAJB4, SLC26A10P, ASIC3, ZNF221, ZNF845, PIP5K1A, PANX2, TROAP,
CNOT3, NCKAP1, UBAP2L, MGST1, CHD1L, FECH, FBXO11, KRCC1, ZNF880, LYSMD1, ZNF687, LOC730081, ZSWIM9, CDK5RAP2, AGBL5, KIAA0319, USP15, CIMAP2, DRC1, CYP1B1, RDX, COXFA4, SCARNA12, JAKMIP3, IQCE,
ZNF28, ARHGAP35, AAK1, EEIG2, OTUD7B, BANP, MRM2, SMAD6, UBE2Q1, TMEM184A, RAP1B, GCLM, ZNF777, KATNBL1, DUSP16, SEMA3B, PILRB, PSMD4, ROCK2, ANKRD6, ZNRF2, GATAD2B, APH1A, ETFB, ANO6,
BRAT1, ATN1, RPAP3, KCNMB3, STON1-GTF2A1L, NCOA1, DYRK2, MARK2, CUX1, CDC42SE1, AGPS, LRRC37A6P, ARNT, CCDC162P, RBAK, TAX1BP1, EML2, PCF11, DLX2, GTF3C2, STON1, PIEZO1, ELMOD3, MFAP1, VPS72,
SENP1, CENPO, PFN4, CCDC142, STYK1, CCDC97, MIOS, ARID2, ZNF416, C9orf40, CLSTN3, HHIPL2, TDP2, RNF224, AHCYL1, RASSF8, UBE2M, PRPF3, FBXO21, CHTOP, ZNF226, PSMG3, ILF2, CCNT1, LYPD3,
SETDB1, SAXO6, JARID2, BCO2, CPEB2, RBM26, BEGAIN, ZNF776, LOC284600, DLEC1, TMEM245, LTAP1, VPS45, ECT2L, CABYR, CERS2, PNKP, FAM228B, CARNMT1, PLEKHA8P1, SLC35A3, PTS, ZNF615, OPN3, SLC35E3,
EPAS1, GTF3C2-AS1, FTL, BCL9L, ST3GAL4, ZNF468, LSMEM1, KCNJ14, DHX34, PI4KB, METAP1D, PSMG3-AS1, R3HDM2, DKFZP586I1420, C1GALT1, SLC12A8, KMT2B, KCMF1, ELMO3, EGF, SLC34A3, NVL, MDFIC, CDC42BPG, RBAK-RBAKDN,
ZNF75A, CMTM4, COL12A1, NAPEPLD, PTPRS, GRAMD1B, FOSL2, ZNF770, TSKU, TPM3P9, ACAA1, EFCAB14, IFT122, FOXJ2, IFRD1, ZNF813, SPOCK1, SLC48A1, NR3C1, RPA3, TLK1, DDX23, DENND4B, SPTBN1, GDPD5,
AMIGO2, ZNF611, ZNF544, DNAAF5, PSMB4, CBLB, SCNM1, SCN8A, AGL, PTGR1, SIK1, NUDT17, CHKB, DPY19L1P1, SLC35G1, HEXIM1, ZNF701, SAMD11, CLCF1, ZNF513, CCND3, DOCK5, CNOT2, ZDHHC1, ABCC2,
SCAF11, TNFAIP8L2-SCNM1, MUSTN1, PPP1R37, HEATR5A, RNF103-CHMP3, TNPO1, AOC2, NAMPT, SNX13, ZNF417, NUP214, GGNBP2, ZNF45, MBD6, ZNF274, HTATIP2, LOC100289580, CHMP3, OSGIN1, PCBP1, CENPN, ZNF865, HNRNPUL1, KDM2A,
RARG, LIN7B, TGIF1, ZNF419, SIRT7, SETD5, CDIN1, ZFAND2A, DPH6-DT, PPM1H, KMO, TFAP2A, DAB2IP, ZNF530, LOC100379224, ABCC3, CNOT4, TMTC3, MSL3B, VPS54, CATIP, TREX1, C1orf56, HJURP, C2orf42,
DYNLL2, ZNF787, MLF2, ITPR1, BTBD7, POLR1A, NOD1, PDE4D, RRM2, PAXIP1, MTMR2, SRXN1, ATAD2B, LINC00265, EPHX1, LCLAT1, SLF1, NQO1, PPP3CA, ZNF202, ZNF320, CBX2, ZNF222, UBXN2A, ACP4,
TRIM28, CEBPZOS, E2F8, ZNF224, INTS1, MOB1A, HR, ZNF600, STAMBP, ZNF436, NBAS, ZNF574, MT-TC, FBXO28, NEK4, IRS1, ZNF773, APBA1, ZFYVE9, SULT1A2, MT-TY, ITPRID2, PEX13, TPRKB, GLI4,
MOCOS, ABCB6, SANBR, DUSP2, DLG2, PTGER4, EXOC3L1, CMC2, FRRS1, USP12, ZNF814, IKZF2, SORL1, PCGF1, CHD5, SNAPIN, GGCX, IGF1R, PRKD2, MOB3C, PMS2P1, LOC100128653, SARS2, H2AZ2, BIRC6,
MEGF9, WDR53, LPGAT1, PRUNE1, ZNF223, DTD2, ZNF613, DHX57, MAFG-AS1, MPZL3, DPF2, CDCA3, TXNRD1, SSPN, DPY30, GARIN1A, ACP6, SLC39A8, TNRC18, NCOA2, KIZ, ZNF384, ASPH, HMOX1, MT-TV,
AIMP2, YIPF4, H2BC18, AKAP5, SLC38A1, PICALM, BCL2L12, STK11IP, SPR, C1QTNF6, MAN1A2, TBL1X, TET3, TLE3, SAE1, BCL2L11, FZD6, CILP2, CYTH2, HIBADH, SNORD16, TXN, ZNF525, C1D, NDUFAF6,
PTENP1, PPP3R1, E2F4, TMEM87A, GXYLT1, SOS1, NAGK, VWA7, AHR, PPP2R1B, ATP2B1, SUPT5H, RAG1, PIPSL, SP3, B4GALT1, RXRA, EP300, PNO1, CAD, NDUFA3, ENSA, GRIP1, DAZAP2, SLC39A6,
ZNF888, AP2A1, GPAT3, TGOLN2, RNF168, CREBL2, TINCR, PLXNA2, SAMD4B, PTPN21, LRIG3, PRKCE, FASTK, TMEM106C, FAM220A, E2F6, SMYD5, MYO1E, USP39, ITIH4, GCLC, ACOT11, ASTN2, MAP2, ZBTB1,
ZCRB1, CFAP53, SLC3A2, TRIM16L, LASP1NB, PEPD, ZNF761, PTP4A1, DUOX1, FRS2, MORC2, PIK3CA, ZNF180, PLEKHG6, WDR20, AKR1C3, ACVR1C, WIPI2, UBAP1, ENDOV, TTC27, IFITM10, LOC100288637, ZZZ3, CEBPZ,
PSCA, C19orf48P, GGH, ZNF7, SLC4A1AP, TTC39C, LAMB2, H2BC21, MAGOHB, CASKIN2, RAP1GAP, CIB2, LITATS1, TRIM9, ATMIN, LEMD3, CPE, BCL9, ACP1, ATG14, ADAM1A, TP53I3, USP34, CRTC3, C1RL-AS1,
ZNF618, ABHD4, TDRKH, DLX1, GATA3, GAPDH, OIP5, FBXO45, INTS15, SYNM, CDC42EP3, SIPA1L1, MAFG, BRPF3, FGD5-AS1, OGDH, NUP35, ZNF350, CHLSN, RCAN3, DNTTIP2, CCDC9, PRKCZ, CENATAC, HDAC4,
INTS3, CHKB-CPT1B, TMEM260, ZNF155, SMOX, FAM111A, MAPK6, GSK3B, NPR3, MRPL19, PLBD1, NUMBL, DISP1, ZNF772, DIP2A, IRF3, RNF115, SLC7A5, EXOC6B, ATP2C1, HDGF, PIK3C2B, PIP4K2C, SLC29A3, MBD4,
POLD1, PMS2CL, PRRC2B, TACC2, ECH1, OTX1, KSR1, AP5B1, MAFK, NFRKB, ZNF628, H2BC20P, LOC100505951, SLC39A1, OSBPL7, HYAL1, MPHOSPH10, SUN1, AFTPH, SPATS2, ATRAID, PLCD4, PPP1R21, ACTN4, TPM3,
GSR, TNFRSF1A, POGZ, DMWD, S100A10, PHLDB3, SLC7A11, ZNF547, DCAF17, LINC01176, PITPNM2, CTU1, SLC44A1, MINDY4, NT5C1B, ZBTB45, SLC16A14, TXNL4B, TIGD2, TMEM168, GATA2, IMPA2, TRAPPC12, CACNA1G, PPP1CB,
GOSR1, RHOV, ZNF579, LTB4R2, RPL23AP64, EFCAB14-AS1, BOLA3, H2BC12, EIF2AK2, DCTN1, DMXL2, PAXX, RIT1, HADHB, NOP2, MAD1L1, PIGT, MTF1, FAM20B, AOC3, DDX11, LNPK, KIAA0232, ETV3, UBE2E3,
BRPF1, ZDBF2, PRKAR1B, NR1H3, EPHB3, TFCP2, GAREM1, ID3, GTF2I, ALDH3B1, DMPK, ENKUR, LBH, GAREM2, RCE1, H1-2, APOL4, SIK3, GALNT6, DNAJC6, P4HTM, TANC2, ZSCAN25, MIR4722, ZFP30,
ZC3H18, DHX30, ARF3, LPCAT3, SETD2, PILRA, FBXL18, SECISBP2L, PDE8A, KLHL42, RAB13, DDX1, JDP2, INMT-MINDY4, PAPOLG, YWHAQ, CCDC149, RMDN2, STK38, MICALL2, LANCL1, SPTAN1, ZNF550, MTX2, FERMT2,
SLC7A11-AS1, TRIM59, PLEC, VESTAR, XPO1, PCED1B, LAPTM4A, VRK2, GGCT, WBP1, RFESD, BICD1, PGD, SYT12, ZNF473, EPN1, STIM2, NBDY, RBP5, DTX4, BLVRB, DECR1, EI24, ZC3H4, PNKD,
BARD1, ZNF283, SPAG1, STXBP5L, JTB, ZNF83, FKRP, HYLS1, EMC10, ZNF260, ZNF740, SYBU, URGCP, USP6, GARIN5A, NUDT1, GPX2, TMEM64, RXYLT1, SMC1B, EPN3, PTGES, YTHDF3, MYADML2, BMF,
H1-0, STPG3, NEO1, PAXIP1-AS2, TRAPPC2B, N4BP3, SUPT7L, TMEM79, SUGCT, ARHGAP27, L1CAM, ZNF432, CAND1, MKLN1, PDE4DIP, MYPOP, ZNF480, GAB1, MTMR3, RREB1, ME1, CEP78, ZSCAN29, H4C8, ST7-OT4,
POLR2J2, RFC3, UCP3, PATJ, ANP32E, LTBP3, ZNF398, SYDE2, UNKL, IFT27, GABPB2, USP5, SLC25A28, TNFRSF18, MAP4K3, CAMK2G, SLC6A6, ADCY6, CDYL, STK35, ADAM17, INO80B-WBP1, HEY1, ACOT13, TARS2,
MCL1, LOC100130547, CAPS, ZNF649, CAPN12, PAIP2B, FTH1, RLIG1, TFEB, MSH2, PACS1, OS9, FANCL, PRPF40B, ZNF703, ZNF436-AS1, FAM151A, SPA17, DNMT3A, PROSER3, LOC100506985, RNY5, LTBR, FOXO6, ZNF160,
FOXJ3, TECPR1, LOC646762, POLR3C, BOLA1, NUSAP1, LETMD1, NOTUM, ATP6V1B1, PRORSD1P, SPECC1, DDX6, CABLES2, ALDH3A2, PCLO, B4GALT4, DOCK3, PDE5A, DUSP4, PRDM1, RSKR, CRPPA, IDNK, NRBP1, SKIL,
EPB41L4A, MRPS21, PLEKHF2, PYGL, FAM171B, PHLPP2, TWF1, GPHRA, PRKCD, DNAJC27, GPR179, ZNF587B, PDE3B, ATXN7L3B, RNF135, RNF111, HERC3, SNHG15, AKT1S1, AURKC, MYH14, OPA3, ZNF780A, HECW2, GRAMD2A,
WIPF2, NAA16, RNF19A, GPT, ZNF786, REPS1, ATL2, SGO1, KRT7, ITSN2, TMEM117, DDX56, AP5Z1, ZNF567, UPK3BL1, GSK3A, USP28, STAT4, NR4A3, GPSM2, RAB15, EPHA4, NUP62, SMARCC2, POFUT1,
POLQ, ASAP3, PASK, TMEM140, LOC100507564, CCER2, PIM3, C1orf220, REL, HAX1, GUCY2C, ZNF112, EPM2AIP1, HIPK3, APOC1, PDIA3P1, UBASH3B, PCYOX1, CAB39, ABCD3, KANSL1, TRIM45, CFAP210, DBF4B, STAT5B,
TTC7A, BCAR3, CFAP251, C1RL, SOCS6, RNF32-DT, TBX6, HECTD2, ANKRD9, PPP6R2, SFXN5, HCG11, ZFHX3, RHOT1, MED25, RNF103, VN1R1, GAS2L1, CLVS1, XRCC2, ZNF362, CLPTM1, IGSF9, ZNF548, TAS2R5,
ZC3H12C, FBXW2, LCMT2, POLR2J3, ARRDC3, CCZ1, PRR14L, TMEM131, SNORA2C, ISCA1, MLH3, LIMCH1, BCL6B, TMEM106B, STPG3-AS1, CYREN, MBIP, ZNF335, LUZP6, LOC100288181, MTPN, NBPF15, SPATA20, LAMB2P1, AKR1B1,
PLAGL2, NCKIPSD, SRPRA, CLDND2, TMBIM6, PLPP3, UNC13D, GCFC2, CAPN7

Low expression (581):
LINC01128, SARNP, ZC3H7A, LOC100505564, RWDD2A, SLC19A1, COQ7, UBE2J1, RAB41, APEX1, DEXI, TFB1M, SNORA26, OSGEP, MPHOSPH8, ZMYM2, SCD, FAT2, PSPC1, ZNF792, PNPO, DCP1B, TCEAL8, HMOX2, YY2,
CD79A, UXT-AS1, KDM8, MLANA, EOLA1, RP2, UXT, NAT1, NSMCE1, EIF3CL, TMEM205, SREBF1, CD37, ACSL3, MSL3, SNORA59A, SHMT2, SLX1A, NDUFAF1, ZNF2, MIP, MACF1, SLC25A23, LCMT1, ZKSCAN3,
ACBD7, PGPEP1, OLMALINC, DMAC1, FHAD1, METTL17, SOX7, SSR2, PDZD11, ZNF439, SLC25A41, RPL23AP7, GDPGP1, IFT140, RPS6, PDHA1, SYCE2, COMMD9, DBIL5P, GCDH, IGBP1, ANGPTL4, PRRC1, CYSTM1, TSN,
PLD6, RNF113A, KXD1, TIMM10B, DANCR, ALDH18A1, RBM44, ZNF69, ANAPC13, PIM2, ZNF440, KPNA3, RPL10, ASMTL, RCBTB1, CTSW, ZSWIM3, MTRES1, PCCA, ZNG1A, ZMYND8, RPL27A, NSDHL, LETM2, ZNF57,
EIF1AX, TMEM219, FLJ21408, EOLA2, CAMK1D, LOC648987, TM9SF2, SERAC1, ICAM5, ZNF709, RAP2A, ZIC2, BCKDK, PNP, SLC25A6, PIP4P1, MED16, TKTL1, GTF2H5, DENND10P1, DOCK11, NNT-AS1, PAGR1, RAPGEF6, TVP23A,
AKIP1, SLC25A5, FKBP8, SSR4, HNRNPA1L2, SF3B5, PSMD13, PLCXD1, NANS, APIP, GCAT, KANSL3, ZNF555, GPKOW, SUGT1, ZNF763, CDADC1, EARS2, SPOP, GPSM3, TMED1, TXNDC15, APLN, MPZ, NEURL1,
MIR1307, TSPAN3, HAUS6, TLDC2, MIR497HG, PSME3IP1, HSD17B7, TRMT11, BFAR, EBPL, ESYT1, SLC25A14, FAM216A, LTB, COPE, NCK2, TTC5, TTLL9, KDM4C, TSLIG2, MIR4685, ALG1, TIMM13, CRYL1, IPO5,
RMND1, PLPPR2, HARS1, RNASEK-C17orf49, CCDC22, WDR13, ITGAX, MCTS1, RPL26L1, NFATC2, CDK7, LOC100507547, EGFL8, PPP4R4, MECR, DNAAF19, GLT8D2, ANXA6, PLEKHB1, B3GNT1, PTRH1, TRNAU1AP, MRPL54, EXOC2, CERK,
ZNF674-AS1, UBXN4, BACC1, ARHGAP24, VPS35L, HIRIP3, DPCD, ACBD6, KCNRG, MMGT1, TRIM13, RAB36, RPL36A-HNRNPH2, TMEM88, SLX1A-SULT1A3, ETFDH, IFI27L2, PSMB1, SLC25A5-AS1, MRPS6, RNGTT, NUS1, LIPE, CLEC16A, PNLDC1,
PRR14, MTCH2, PPT2-EGFL8, SNAPC3, LCK, LYRM1, PCMT1, YWHAEP1, SIRT4, PGM3, EIF4EBP1, OCEL1, PUM3, CLTA, UFM1, VMA21, ASPHD1, MGAT2, ARMC6, GTPBP6, SULT1A3, AIFM1, PSTPIP2, LOC100506325, ELAVL1,
RRAGA, SLC25A16, PEBP1, SHLD1, DARS1, EOLA2-DT, RSU1, PARP2, PPP2R3B, UNC13A, DYNLT4, PDZD8, MRPL30, NPRL3, CPED1, BBS12, SMIM8, PDCL3, BMERB1, RGMB-AS1, IFT52, IK, GRIK1, PSMD6, ALG11,
SLC43A1, ACTR1A, MIR1227, APEH, HNRNPH2, ZNF462, LGALS3BP, GDF11, TIPRL, BORCS6, NNT, DHFR, NLK, MEIG1, NFKBIE, ASMTL-AS1, ELOF1, SMS, PGK1, SLC2A5, INCA1, DNAJC18, ACTA1, CDIP1, PACC1,
CCNB1IP1, SAMHD1, ILK, CAMK2A, XPNPEP1, VAMP7, CORO1C, VWCE, LAS1L, FAM32A, ATOSB, VASH2, B3GAT2, NKAP, BOLA2, USO1, C12orf75, TCTA, RILPL2, PLK3, COX5B, PPT2, ROPN1L, EIF4EBP3, AACS,
FBXL19, RGS5, ESD, TUFM, AMD1, PEX16, MIR4453HG, SLC15A3, ZNF487, LPIN2, STK24, TERT, SWSAP1, CCDC159, USP14, C1GALT1C1, C5orf15, HSH2D, RUSC1-AS1, ARR3, GEMIN8, AGTRAP, URAHP, NARF, LSS,
QPCTL, NAA10, RPS4X, UTP14C, WNK4, BRD10, TCEAL3, SETDB2, ST6GALNAC4, DRC4, NDUFS3, LINC00310, RABEP1, SNX3, SLC35C1, LINC01003, PDSS2, LOC100272217, TMEM185A, SNORA69, HSP90AB3P, COMTD1, MTM1, CHST6, THSD1,
IDH3G, HAUS7, SHPK, SLC4A7, ZNF563, OTUD4, AKAP17A, TLE4, PIN4, COL5A3, NATD1, MSH3, GSPT1, UBAC2, SERPINF2, MAK, ARAP1, LOC100289230, RIC1, EPB41L2, HES6, FAM3A, SSBP4, CDC37, STX4,
TBC1D25, DNAJC8, SMG1P2, IVD, FABP6, DCUN1D4, UBE2I, NUBP1, MAP3K15, ARAP1-AS2, PARK7, CEP170, HCCS, RAB43, SEC63, SLC6A16, CCDC171, RAB11FIP3, MICU1, GMDS, NCKAP1L, ARMC2, C4orf46, PAN3, POLDIP2,
PKN1, BABAM1, CEP162, CATSPERE, ATG16L2, ARFRP1, RANBP6, GLIPR2, THG1L, SNX22, PNRC1, CUEDC2, KCNIP4, MVB12A, XPO6, SLC25A46, CFDP1, NAGA, CAMKK1, C1orf21, LAPTM5, CETN2, IKBIP, SPATA17, MRPS5,
UNC50, SEC24A, EIF3F, TIMM8A, XRCC4, RASGRF1, CIAPIN1, PDE4A, RNASEK, LDHD, PLGRKT, NRSN2, NECAP2, ALKBH7, VKORC1, TRPV4, FCHO1, ZNF700, SPTLC2, RASSF4, TEP1, EFEMP2, LOC100507395, MIR4721, ALG13,
MAGT1, CDKL3, OAT, SEZ6L2, MRPS22, DGLUCY, IL4R, GNA15, PTCD2, MAD2L1BP, WASHC2C, GCNA, TMEM161A, PPM1K, RPS10, TMTC4, NOTCH4, LRCH1, METTL22, ZNF441, PET100, ZNF561-AS1, ERAL1, PIGU, DISC1,
HPRT1, NSA2, PPID, MAGED2, GYG1, NEU1, MAP1LC3B, STAC2, DBNDD1, PQBP1, ZDHHC21, DTNBP1, SYN1, PAAF1, SENP8, ANKS1B, PTGS1, ACTG1, ABCD1, KBTBD8, MMEL1, OTUD5, LOC729162, UAP1, HNRNPA1P10,
MRPS16, LYRM7, ZCWPW2, CKAP2, LOC100653247, MYDGF, TBC1D24, UQCRC2, NPPA, KAT6B, MARF1, GLDC, HARBI1, DTD1, RWDD1, ZNF674, RLIM, ARL15, CTXN1, MAP7D2, DDA1, FBXW9, MPG, ICAM3, SOD2,
LOC100128164, LOC100129215, BTNL9, CARM1, SLC25A42, SHISAL2B, CCDC69, GRPEL1, HPS1, KAT8, AGTPBP1, DCHS1, CCNG1, MTMR1, KCTD17, RAB30-DT, PEX14, RABEPK, SLC1A4, PLEKHA4, LCOR, ZDHHC16, FDPS, SHQ1, LOC729603,
GCNT1, LOC440600, CD320, HSDL1, ZNF689, BRME1

Set: NCI-H1623
disease: adenocarcinoma; non-small cell lung cancer (lung primary) (Cell Line Ontology, CLO_0008005)
